Organism: Drosophila melanogaster
Source: FlyEnrichr library GO Biological Process GeneRIF Predicted zscore
Set type: genes predicted for the term from their co-expression with genes already linked to it

Genes (31):
- bowl (brother of odd with entrails limited)
- Cep135 (Centrosomal protein 135kDa)
- ci (cubitus interruptus)
- DCP2 (Decapping protein 2)
- Dg (Dystroglycan)
- dlp (dally-like)
- ihog (interference hedgehog)
- jing (jing)
- kel (kelch)
- klar (klarsicht)
- kug (kugelei)
- Lam (Lamin)
- Magi (magi)
- N (Notch)
- Nrx-IV (Neurexin IV)
- Nup98-96 (Nucleoporin 98-96kD)
- pod1 (pod1 coronin)
- pon (partner of numb)
- ptc (patched)
- pzg (putzig)
- RasGAP1 (Ras GTPase activating protein 1)
- robo2 (roundabout 2)
- rod (rough deal)
- sinu (sinuous)
- Src42A (Src oncogene at 42A)
- Tollo (tollo)
- mTor (mechanistic Target of rapamycin)
- ttk (tramtrack)
- unc-5 (unc-5)
- vn (vein)
- Wnt5 (Wnt oncogene analog 5)

Gene list: cell adhesion (GO:0007155)
